Phenotype: decreased GT repeat stability
Species: Schizosaccharomyces pombe
Database: PomBase single-locus phenotype annotations
Description: A cell phenotype in which the number of GT dinucleotide microsatellite repeats present in a sequence varies more than normal.
Identifier: FYPO:0004288
Synonyms: decreased GT dinucleotide repeat stability; decreased GT microsatellite repeat stability; reduced GT repeat stability
Parent terms: is a abnormal vegetative cell phenotype

Genes whose perturbation gives this phenotype (2):
- tfx1 (translin family protein): tfx1delta (deletion, Other) PMID:18062930
- tsn1 (translin): tsn1delta (deletion, Other) PMID:18062930
